# necroptotic signaling pathway

Organism: Bos taurus
Source: Gene Ontology annotations
Aspect: biological process
Evidence codes: IBA biological aspect of ancestor; IEA electronic annotation; ISS sequence or structural similarity

The series of molecular signals which triggers the necroptotic death of a cell. The pathway starts with reception of a signal, is characterized by activation of receptor-interacting serine/threonine-protein kinase 1 and/or 3 (RIPK1/3, also called RIP1/3), and ends when the execution phase of necroptosis is triggered.

Genes annotated directly (2):
- TNF (tumor necrosis factor): involved in, ISS
- FAS (Fas cell surface death receptor): involved in, IBA

Genes annotated directly: involved in, IEA (5):
- MLKL (mixed lineage kinase domain like pseudokinase)
- RIPK1 (receptor interacting serine/threonine kinase 1)
- RIPK3 (receptor interacting serine/threonine kinase 3)
- FADD (Fas associated via death domain)
- TLR3 (toll like receptor 3)

Identifier: GO:0097527
Synonyms: necroptosis signaling pathway; necroptotic signal transduction
Parent terms: is a signal transduction; part of necroptotic process
